Organism: Homo sapiens
Source: Harmonizome dataset CCLE Cell Line Gene Mutation Profiles
Set type: cell line
Association: gene-cell line associations by mutation of gene in cell line
Measurement: gene mutation by hybrid capture sequencing

Genes (108):
- AAK1 (AP2 associated kinase 1)
- ACACB (acetyl-CoA carboxylase beta)
- ADAM17 (ADAM metallopeptidase domain 17)
- ADAM28 (ADAM metallopeptidase domain 28)
- AKAP6 (A-kinase anchoring protein 6)
- ALK (ALK receptor tyrosine kinase)
- ALPK2 (alpha kinase 2)
- ATR (ATR checkpoint kinase)
- AURKC (aurora kinase C)
- BAD (BCL2 associated agonist of cell death)
- BCR (BCR activator of RhoGEF and GTPase)
- BMP4 (bone morphogenetic protein 4)
- CACNB2 (calcium voltage-gated channel auxiliary subunit beta 2)
- CASP4 (caspase 4)
- CASTOR3P (CASTOR family member 3, pseudogene)
- CDC25A (cell division cycle 25A)
- CDC7 (cell division cycle 7)
- CDK11B (cyclin dependent kinase 11B)
- CEP43 (centrosomal protein 43)
- CHD1 (chromodomain helicase DNA binding protein 1)
- CHUK (component of inhibitor of nuclear factor kappa B kinase complex)
- CLTCL1 (clathrin heavy chain like 1)
- CNTRL (centriolin)
- COQ8A (coenzyme Q8A)
- CREB3L2 (cAMP responsive element binding protein 3 like 2)
- CTLA4 (cytotoxic T-lymphocyte associated protein 4)
- CUBN (cubilin)
- CXCL12 (C-X-C motif chemokine ligand 12)
- DDR2 (discoidin domain receptor tyrosine kinase 2)
- DIP2C (DIP2 acetate--CoA ligase C (putative))
- EIF4A2 (eukaryotic translation initiation factor 4A2)
- EP300 (EP300 lysine acetyltransferase)
- EPHA5 (EPH receptor A5)
- EPHA6 (EPH receptor A6)
- EPHB1 (EPH receptor B1)
- EPHB6 (EPH receptor B6)
- ERCC6 (ERCC excision repair 6, chromatin remodeling factor)
- EWSR1 (EWS RNA binding protein 1)
- FBN2 (fibrillin 2)
- FCGR2B (Fc gamma receptor IIb)
- FGFR3 (fibroblast growth factor receptor 3)
- FLI1 (Fli-1 proto-oncogene, ETS transcription factor)
- FN1 (fibronectin 1)
- GPR87 (G protein-coupled receptor 87)
- GRIA3 (glutamate ionotropic receptor AMPA type subunit 3)
- GUCY2C (guanylate cyclase 2C)
- HOXA9 (homeobox A9)
- ILK (integrin linked kinase)
- ITGB4 (integrin subunit beta 4)
- ITPR2 (inositol 1,4,5-trisphosphate receptor type 2)
- KIT (KIT proto-oncogene, receptor tyrosine kinase)
- KLK7 (kallikrein related peptidase 7)
- KRAS (KRas proto-oncogene, GTPase)
- LAMA1 (laminin subunit alpha 1)
- LMTK3 (lemur tail kinase 3)
- LRP1B (LDL receptor related protein 1B)
- MAF (MAF bZIP transcription factor)
- MAML3 (mastermind like transcriptional coactivator 3)
- MAP3K1 (mitogen-activated protein kinase kinase kinase 1)
- MAP3K14 (mitogen-activated protein kinase kinase kinase 14)
- MAP3K4 (mitogen-activated protein kinase kinase kinase 4)
- MAPK14 (mitogen-activated protein kinase 14)
- MAPKAPK3 (MAPK activated protein kinase 3)
- MET (MET proto-oncogene, receptor tyrosine kinase)
- MLLT3 (MLLT3 super elongation complex subunit)
- MYLK (myosin light chain kinase)
- NCAM1 (neural cell adhesion molecule 1)
- NEK1 (NIMA related kinase 1)
- NEK3 (NIMA related kinase 3)
- NFIA (nuclear factor I A)
- NOTCH4 (notch receptor 4)
- NPAT (nuclear protein, coactivator of histone transcription)
- NPR1 (natriuretic peptide receptor 1)
- NR1H2 (nuclear receptor subfamily 1 group H member 2)
- NTRK2 (neurotrophic receptor tyrosine kinase 2)
- NTRK3 (neurotrophic receptor tyrosine kinase 3)
- NUTM1 (NUT midline carcinoma family member 1)
- OBSCN (obscurin, cytoskeletal calmodulin and titin-interacting RhoGEF)
- PAX3 (paired box 3)
- PDGFRA (platelet derived growth factor receptor alpha)
- PDK4 (pyruvate dehydrogenase kinase 4)
- PEAK1 (pseudopodium enriched atypical kinase 1)
- PIP4K2C (phosphatidylinositol-5-phosphate 4-kinase type 2 gamma)
- PLCG1 (phospholipase C gamma 1)
- PRKDC (protein kinase, DNA-activated, catalytic subunit)
- PRKG2 (protein kinase cGMP-dependent 2)
- PTPRT (protein tyrosine phosphatase receptor type T)
- RECQL4 (RecQ like helicase 4)
- RIF1 (replication timing regulatory factor 1)
- RIMS2 (regulating synaptic membrane exocytosis 2)
- RPS6KA5 (ribosomal protein S6 kinase A5)
- RUNX1T1 (RUNX1 partner transcriptional co-repressor 1)
- SMAD3 (SMAD family member 3)
- SP1 (Sp1 transcription factor)
- STAT5A (signal transducer and activator of transcription 5A)
- STK25 (serine/threonine kinase 25)
- STK31 (serine/threonine kinase 31)
- TEC (tec protein tyrosine kinase)
- TMEM123 (transmembrane protein 123)
- TP53 (tumor protein p53)
- TPM4 (tropomyosin 4)
- TRIM33 (tripartite motif containing 33)
- TRPS1 (transcriptional repressor GATA binding 1)
- TSHR (thyroid stimulating hormone receptor)
- TTN (titin)
- VEGFC (vascular endothelial growth factor C)
- ZAP70 (zeta chain of T cell receptor associated protein kinase 70)
- ZNF423 (zinc finger protein 423)

Gene set: SW900
